# PMC2266794__F4

Organism: Homo sapiens
Source: Harmonizome dataset PFOCR Pathway Figure Associations 2024
Set type: pathway
Association: protein-pathway associations extracted from figures in published literature
Measurement: association by literature curation

Integrative Genome-Wide Expression Analysis Bears Evidence of Estrogen Receptor-Independent Transcription in Heregulin-Stimulated MCF-7 Cells (Pathway Figure Optical Character Recognition, )

Genes (9):
- AR (androgen receptor)
- CA1 (carbonic anhydrase 1)
- DAO (D-amino acid oxidase)
- EGFR (epidermal growth factor receptor)
- MOS (MOS proto-oncogene, serine/threonine kinase)
- NEK2 (NIMA related kinase 2)
- NLK (nemo like kinase)
- NPAT (nuclear protein, coactivator of histone transcription)
- TAB2 (TGF-beta activated kinase 1 (MAP3K7) binding protein 2)

Study: PMC2266794
Link: https://pfocr.wikipathways.org/figures/PMC2266794__F4.html
